Organism: Saccharomyces cerevisiae
Source: YeastEnrichr library GO Biological Process 2018
Set type: genes annotated to a Gene Ontology biological process

Genes (11):
COT1, ICE2, IZH1, IZH2, IZH3, IZH4, MSC2, SOD1, YKE4, ZRC1, ZRT3

Gene set: zinc ion homeostasis (GO:0055069)
